Compound: sirolimus
Species: Homo sapiens
Database: DrugCentral

Targets (12):
- ABCB1 (ATP binding cassette subfamily B member 1): pIC50 6.2; transporter
- FKBP3 (FKBP prolyl isomerase 3): pKd 9.7; enzyme
- MTOR (mechanistic target of rapamycin kinase): pIC50 10; kinase
- FKBP1B (FKBP prolyl isomerase 1B): pKd 9.7; enzyme
- CYP2C19 (cytochrome P450 family 2 subfamily C member 19): pIC50 5.398; enzyme
- EIF4E (eukaryotic translation initiation factor 4E): pKd 9.3; nuclear other
- CYP3A4 (cytochrome P450 family 3 subfamily A member 4): pIC50 5.699; enzyme
- PDCD4 (programmed cell death 4): pEC50 7.3; nuclear other
- SLC28A1 (solute carrier family 28 member 1): pKi 6.431; transporter
- FKBP1A (FKBP prolyl isomerase 1A): inhibitor; mechanism of action; pKd 8.96; enzyme
- CYP2C9 (cytochrome P450 family 2 subfamily C member 9): pIC50 5.699; enzyme
- FKBP5 (FKBP prolyl isomerase 5): pKi 8.52; enzyme
